Organism: Homo sapiens
Source: GenCC gene-disease validity submissions

Genes (1):
- SLC5A2 (solute carrier family 5 member 2): definitive (autosomal recessive, Ambry Genetics); moderate (autosomal dominant, Ambry Genetics); strong (autosomal recessive, Labcorp Genetics (formerly Invitae)) PMID:21165652 PMID:22314875; strong (autosomal dominant, Labcorp Genetics (formerly Invitae)) PMID:1000104 PMID:23152292; 2 more

Disease: familial renal glucosuria
Identifier: MONDO:0009297
